Organism: Mus musculus
Source: Mouse Genome Informatics, Mammalian Phenotype annotations of single-gene genotypes

Genes whose perturbation gives this phenotype (2):
- Osr1 (odd-skipped related transcription factor 1): Osr1<tm1Jian>/Osr1<tm1Jian> PMID:16223478; Osr1<tm1Jian>/Osr1<tm1Jian> PMID:16790474
- Pax2 (paired box 2): Pax2<tm1Pgr>/Pax2<tm1Pgr> PMID:8575306

Phenotype: rudimentary Wolffian ducts
not fully developed or remnants of the transient embryonic drainage tubes of the embryonic kidney (mesonephric tubules) that empty into the cloaca and later develop into the ductus deferens in the male
Identifier: MP:0009075
Synonyms: rudimentary ductus mesonephricus; rudimentary Gartner's duct; rudimentary Leydig's duct; rudimentary mesonephric duct; rudimentary nephric duct; rudimentary pronephric duct
Parent terms: is a abnormal Wolffian duct morphology
